non-motile cilium assembly (GO:1905515)
Caenorhabditis elegans, WormEnrichr library Coexpression Predicted GO Biological Process 2018

Set type: genes predicted for the term from their co-expression with genes already linked to it

Genes (200):
unc-98, ccep-290, srh-219, lgc-27, mps-2, unc-38, rab-28, ttx-1, hlh-34, ceh-22, marc-4, tba-6, Y71F9AR.2, ptb-1, osm-6, nsy-4, nhx-1, ehn-3, bus-18, lim-4, jkk-1, lin-11, sym-2, ceh-6, R07B7.9,
mks-3, sol-1, arl-3, dct-14, sup-9, ift-81, nhr-23, mcp-1, acr-14, che-2, bus-17, dyf-2, ceh-31, mks-6, fax-1, bbs-2, abcx-1, lgc-26, srh-127, ins-6, dhs-21, ift-20, kap-1, unc-30, acy-1,
F26E4.3, tbx-2, galt-1, calf-1, F14B4.1, F10E7.9, ceh-28, sad-1, unc-86, syg-1, che-13, mab-9, sgn-1, rhgf-2, egl-46, mks-2, erd-2.1, ces-1, ast-1, srh-25, fmi-1, pfut-1, twf-2, hlh-6, lin-31,
twk-31, dsc-1, hch-1, F57B9.1, mig-17, jnk-1, unc-42, unc-6, lgc-4, lgc-25, ldb-1, xbx-1, ZK792.7, kin-29, slc-17.1, che-3, exc-7, Y38C1AB.1, osm-12, F48F7.3, nab-1, egl-30, exc-5, rgs-3, ceh-48,
syd-1, tmem-218, nmgp-1, cmk-1, dyf-6, gcy-33, daf-19, stn-1, bbs-1, K07C11.10, B0205.4, dyf-18, abch-1, che-11, bug-1, rrc-1, lgc-28, ifta-2, lgc-20, lad-2, che-12, daf-10, plx-2, W09D10.5, dac-1,
Y57G11C.22, bbs-8, ift-74, vps-25, twk-11, lpr-1, ric-19, osm-5, tmem-231, his-41, lpr-6, clhm-1, mks-1, cka-2, lim-7, pha-2, cup-4, mapk-15, aptf-1, mls-1, mksr-1, rgs-1, nphp-1, dep-1, gpa-9,
egl-38, C56G2.4, sfrp-1, atgp-1, unc-14, gcy-36, lpr-4, jbts-14, lgc-23, F47G4.4, mab-21, tnt-3, ceh-34, cav-2, nphp-4, gcy-8, unc-3, glr-8, T06C12.12, cdh-3, mksr-2, ift-139, madd-4, hlh-13, bro-1,
unc-115, F49E12.10, nipi-4, tap-1, ets-5, mig-1, dma-1, twk-35, mks-5, vab-3, inpp-1, B0198.3, mdl-1, ikb-1, dhhc-11, phy-4, F41E7.2, hlh-15, lin-44, T09F5.1, cpna-5, dyf-1, glr-1, col-76, strm-1
